positive regulation of potassium ion export across plasma membrane
Bos taurus, Gene Ontology annotations

Any process that activates or increases the frequency, rate or extent of potassium ion export across the plasma membrane.

Identifier: GO:1903766
Synonyms: up regulation of potassium ion export across plasma membrane; up-regulation of potassium ion export across plasma membrane; upregulation of potassium ion export across plasma membrane
Parent terms: is a positive regulation of potassium ion transmembrane transport; is a regulation of potassium ion export across plasma membrane
Regulates: positively regulates potassium ion export across plasma membrane
Aspect: biological process
Evidence codes: IEA electronic annotation

Genes annotated directly (1):
- NPPA (natriuretic peptide A): involved in, IEA
